# platelet-derived growth factor receptor-ligand complex

Organism: Mus musculus
Source: Gene Ontology annotations
Aspect: cellular component
Evidence codes: IEA electronic annotation; ISO sequence orthology

A tetrameric protein complex consisting of two platelet-derived growth factor (PDGF) receptor subunits and two PDGF ligand subunits. Binding of the PDGF ligand dimer to the PDGF receptor in the plasma membrane induces receptor dimerization and activation. PDGFs are involved in a wide variety of signaling processes and are found in all vertebrates. At least two different receptor chains (A and B) and four types of ligand chains (A, B, C, and D) are known forming a wide variety of combinations of receptor-ligand complexes.

Genes annotated directly (2):
- Pdgfa (platelet derived growth factor, alpha): part of, IEA; ISO
- Pdgfra (platelet derived growth factor receptor, alpha polypeptide): part of, IEA; ISO

Identifier: GO:1990270
Synonyms: PDGF receptor-ligand complex
Parent terms: is a plasma membrane protein complex
